# Cortisol succinate

Organism: Homo sapiens
Source: DSigDB
Evidence: approved drug, PubChem bioassay activity

Targets (6):
- ADAM17 (ADAM metallopeptidase domain 17)
- CFTR (CF transmembrane conductance regulator)
- ITGA4 (integrin subunit alpha 4)
- NFE2L2 (NFE2 like bZIP transcription factor 2): Potency 0.206 uM; Potency 0.3264 uM
- NR3C1 (nuclear receptor subfamily 3 group C member 1)
- STAT1 (signal transducer and activator of transcription 1)
